Organism: Rattus norvegicus
Source: Gene Ontology annotations
Aspect: molecular function
Evidence codes: IBA biological aspect of ancestor; IDA direct assay; IEA electronic annotation; ISO sequence orthology

Genes annotated directly (2):
- Suclg1: contributes to, ISO | enables, IDA PMID:17403370; IEA; IBA; ISO
- Sucla2: contributes to, IEA; ISO | enables, IDA PMID:17403370; IEA; ISO

Shown not to apply (1):
- Suclg2: enables, IBA

GO term: succinate-CoA ligase (ADP-forming) activity
Catalysis of the reaction: ATP + succinate + CoA = ADP + succinyl-CoA + phosphate.
Identifier: GO:0004775
Parent terms: is a succinate-CoA ligase activity
